Organism: Nakaseomyces glabratus CBS 138
Source: Gene Ontology annotations
Aspect: biological process
Evidence codes: IEA electronic annotation

Genes annotated directly (3):
- CAGL0G09889g: acts upstream of or within, IEA
- CAGL0K11440g: acts upstream of or within, IEA
- TOP2 (DNA topoisomerase 2): acts upstream of or within, IEA

GO term: mitotic chromosome condensation
The cell cycle process in which chromatin structure is compacted prior to and during mitosis in eukaryotic cells.
Identifier: GO:0007076
Parent terms: is a chromosome condensation; is a mitotic cell cycle process; part of mitotic sister chromatid segregation
